Gene set: transferrin transport
Species: Homo sapiens
Database: Harmonizome dataset GO Biological Process Annotations 2025
Description: The directed movement of transferrin into, out of or within a cell, or between cells, by means of some agent such as a transporter or pore. (Gene Ontology, GO_0033572)
Link: http://amigo.geneontology.org/amigo/term/GO:0033572
Set type: biological process
Association: gene-biological process associations from curated gene annotations
Measurement: association by literature curation

Genes (9):
- ARHGAP1 (Rho GTPase activating protein 1)
- CLTC (clathrin heavy chain)
- DNM2 (dynamin 2)
- LMTK2 (lemur tail kinase 2)
- MCOLN1 (mucolipin TRP cation channel 1)
- RAB43 (RAB43, member RAS oncogene family)
- REP15 (RAB15 effector protein)
- TFR2 (transferrin receptor 2)
- TFRC (transferrin receptor)
